# dilated cardiomyopathy 2C

Organism: Caenorhabditis elegans
Source: Alliance of Genome Resources disease annotations
Evidence codes: IEA electronic annotation

A dilated cardiomyopathy that is characterized by dilated cardiomyopathy of variable severity, with age of onset ranging from 2 to 20 years and that has material basis in homozygous or compound heterozygous mutation in the PPCS gene on chromosome 1p34.

Associated genes (1):
- Y71H2AM.6 (DNA/pantothenate metabolism flavoprotein C-terminal domain-containing protein;Myotubularin phosphatase domain-containing protein): implicated via orthology, IEA based on PPCS (Hsa)

Identifier: DOID:0081159
Synonyms: CMD2C; PPCS-RELATED CONDITION
Parent terms: is a autosomal recessive disease; is a dilated cardiomyopathy
